Organism: Homo sapiens
Source: DisGeNET, all sources
Class: Disease or Syndrome

Score 0.3 or more (13):
- ABO (ABO, alpha 1-3-N-acetylgalactosaminyltransferase and alpha 1-3-galactosyltransferase)
- BMPR1B (bone morphogenetic protein receptor type 1B)
- ELN (elastin)
- ETFA (electron transfer flavoprotein subunit alpha)
- SEM1 (SEM1 26S proteasome subunit)
- COLQ (collagen like tail subunit of asymmetric acetylcholinesterase)
- FADD (Fas associated via death domain)
- GTPBP1 (GTP binding protein 1)
- ARHGAP15 (Rho GTPase activating protein 15)
- GPR158 (G protein-coupled receptor 158)
- ISL2 (ISL LIM homeobox 2)
- SLC35F3 (solute carrier family 35 member F3)
- NALF1 (NALCN channel auxiliary factor 1)

Disease: Diverticular Bleeding
UMLS: C4505353
